tolerance induction to nonself antigen (GO:0002462)
Mus musculus, miEAA, GO Annotations indirect mature

microRNAs (9):
- mmu-miR-669e-5p
- mmu-miR-431-5p
- mmu-miR-3097-3p
- mmu-miR-1912-3p
- mmu-miR-1194
- mmu-miR-802-5p
- mmu-miR-1933-3p
- mmu-miR-717
- mmu-miR-3074-2-3p
